Organism: Canis lupus familiaris
Source: Gene Ontology annotations
Aspect: biological process
Evidence codes: IBA biological aspect of ancestor; IEA electronic annotation

Genes annotated directly (2):
- CD27 (CD27 molecule): involved in, IEA
- CD70 (CD70 molecule): involved in, IBA; IEA

GO term: adaptive immune memory response involving T cells and B cells
An immune response mediated by reactivated memory T cells and B cells and directed against a previously encountered antigen, being quicker and quantitatively better compared with the primary response.
Identifier: GO:0090717
Parent terms: is a adaptive immune response based on somatic recombination of immune receptors built from immunoglobulin superfamily domains; is a adaptive immune memory response
